TM4SF1
Homo sapiens, miEAA, miRTarBase mature

microRNAs (69):
hsa-let-7a-3p, hsa-let-7b-3p, hsa-let-7f-1-3p, hsa-miR-1-3p, hsa-miR-103a-3p, hsa-miR-107, hsa-miR-1245a, hsa-miR-1278, hsa-miR-128-3p, hsa-miR-1285-5p, hsa-miR-1293, hsa-miR-141-3p, hsa-miR-15a-5p, hsa-miR-15b-5p, hsa-miR-16-5p, hsa-miR-1911-5p, hsa-miR-195-5p, hsa-miR-203a-5p, hsa-miR-206, hsa-miR-218-5p, hsa-miR-302b-5p, hsa-miR-302d-5p, hsa-miR-3163, hsa-miR-32-3p, hsa-miR-338-5p,
hsa-miR-340-5p, hsa-miR-3529-3p, hsa-miR-361-3p, hsa-miR-3686, hsa-miR-382-5p, hsa-miR-3976, hsa-miR-424-5p, hsa-miR-4264, hsa-miR-4305, hsa-miR-4310, hsa-miR-4330, hsa-miR-4468, hsa-miR-4483, hsa-miR-4528, hsa-miR-4640-3p, hsa-miR-4666a-3p, hsa-miR-4775, hsa-miR-495-5p, hsa-miR-497-5p, hsa-miR-5003-5p, hsa-miR-5011-5p, hsa-miR-5087, hsa-miR-509-3p, hsa-miR-548e-5p, hsa-miR-5589-3p,
hsa-miR-586, hsa-miR-6072, hsa-miR-613, hsa-miR-622, hsa-miR-6505-5p, hsa-miR-6758-3p, hsa-miR-6773-3p, hsa-miR-6798-3p, hsa-miR-6838-5p, hsa-miR-6891-3p, hsa-miR-708-3p, hsa-miR-7157-5p, hsa-miR-8062, hsa-miR-8068, hsa-miR-8070, hsa-miR-8079, hsa-miR-876-3p, hsa-miR-9-5p, hsa-miR-98-3p
